# Swi5-Sfr1 complex (GO:0032798)

Organism: Homo sapiens
Source: miEAA, GO Annotations indirect mature

microRNAs (14):
hsa-miR-3190-5p, hsa-miR-4786-5p, hsa-miR-3622a-3p, hsa-miR-3622b-3p, hsa-miR-215-5p, hsa-miR-7162-3p, hsa-miR-6765-3p, hsa-miR-4433a-3p, hsa-miR-6849-3p, hsa-miR-548s, hsa-miR-3926, hsa-miR-4768-3p, hsa-miR-192-5p, hsa-miR-544b
